PMC7614775-EMS178742-supplement-Proteomics Table 2.pdf-7-SP140 SP140
Homo sapiens, Enrichr library Rummagene transcription factors

Study: PMC7614775
Set type: gene sets mined from supplementary tables of open-access papers
Resource: https://rummagene.com/

Genes (52):
ANKFY1, ATRX, BAZ1B, CCT3, CDK10, CPSF4, CUL4A, CUL4B, DDX17, DOCK8, DTNBP1, EHBP1L1, EIF4E, EPRS1, GATB, GCLC, HGH1, IPO9, JAK3, KANSL3, LPCAT1, MAF1, MALT1, MICALL1, NADSYN1,
NARS1, NELFA, NELFCD, NHLRC2, OAS2, OSTF1, PAXX, RIN2, RNF213, RNH1, RPRD1A, SMARCA2, SNX30, SNX9, SP140, SP140L, TJP2, TOP2B, TRAPPC8, TRIM14, TRIO, TTC32, USP34, VCAN, WNK1,
ZBTB7A, ZNF8
